regulation of stress fiber assembly
Macaca mulatta, Gene Ontology annotations

Any process that modulates the frequency, rate or extent of the assembly of a stress fiber, a bundle of microfilaments and other proteins found in fibroblasts.

Identifier: GO:0051492
Synonyms: regulation of stress fibre formation
Parent terms: is a regulation of actin filament bundle assembly; is a regulation of actomyosin structure organization
Regulates: regulates stress fiber assembly
Child terms with annotated genes: positive regulation of stress fiber assembly (38); negative regulation of stress fiber assembly (20)
Aspect: biological process
Evidence codes: IBA biological aspect of ancestor; IEA electronic annotation

Genes annotated directly (1):
- ASAP3 (ArfGAP with SH3 domain, ankyrin repeat and PH domain 3): involved in, IBA; IEA

Genes annotated directly: involved in, IEA (7):
WAS, CDC42, FHOD1, ACTG1, TSC1, ROCK1, ROCK2

Further genes annotated to more specific terms (52):
- A0A1D5Q2E8
- ABL1 (ABL proto-oncogene 1, non-receptor tyrosine kinase)
- APOA1 (apolipoprotein A1)
- ARAP1 (ArfGAP with RhoGAP domain, ankyrin repeat and PH domain 1)
- ARHGAP28 (Rho GTPase activating protein 28)
- ARHGAP6 (Rho GTPase activating protein 6)
- ARHGEF10 (Rho guanine nucleotide exchange factor 10)
- ARHGEF10L (Rho guanine nucleotide exchange factor 10 like)
- ARHGEF15 (Rho guanine nucleotide exchange factor 15)
- ARHGEF18 (Rho/Rac guanine nucleotide exchange factor 18)
- BAG4 (BAG cochaperone 4)
- CARMIL1 (capping protein regulator and myosin 1 linker 1)
- CCDC88A (coiled-coil domain containing 88A)
- CCN2 (cellular communication network factor 2)
- CGNL1 (cingulin like 1)
- CLASP1 (cytoplasmic linker associated protein 1)
- CLASP2 (cytoplasmic linker associated protein 2)
- DLC1 (DLC1 Rho GTPase activating protein)
- EPHA1 (EPH receptor A1)
- EVL (Enah/Vasp-like)
- F11R (F11 receptor)
- FERMT2 (FERM domain containing kindlin 2)
- FHOD3 (formin homology 2 domain containing 3)
- GPR65 (G protein-coupled receptor 65)
- INPP5K (inositol polyphosphate-5-phosphatase K)
- LIMCH1 (LIM and calponin homology domains 1)
- LIMK1 (LIM domain kinase 1)
- MYOC (myocilin)
- NF2 (NF2, moesin-ezrin-radixin like (MERLIN) tumor suppressor)
- NRP1 (neuropilin 1)
- OMA1 (OMA1 zinc metallopeptidase)
- PAK1 (p21 (RAC1) activated kinase 1)
- PAK2 (p21 (RAC1) activated kinase 2)
- PFN1 (profilin 1)
- PFN2 (profilin 2)
- PFN3 (profilin 3)
- PHLDB2 (pleckstrin homology like domain family B member 2)
- PIK3R1 (phosphoinositide-3-kinase regulatory subunit 1)
- PPM1E (protein phosphatase, Mg2+/Mn2+ dependent 1E)
- PPM1F (protein phosphatase, Mg2+/Mn2+ dependent 1F)
- RAPGEF3 (Rap guanine nucleotide exchange factor 3)
- RGCC (regulator of cell cycle)
- RHPN1 (rhophilin Rho GTPase binding protein 1)
- RHPN2 (rhophilin Rho GTPase binding protein 2)
- SERPINF2 (serpin family F member 2)
- SH3PXD2B (SH3 and PX domains 2B)
- SORBS3 (sorbin and SH3 domain containing 3)
- TESK1 (testis associated actin remodelling kinase 1)
- TGFB3 (transforming growth factor beta 3)
- TGFBR1 (transforming growth factor beta receptor 1)
- WASF2 (WASP family member 2)
- WNT4 (Wnt family member 4)
